Organism: Homo sapiens
Source: Enrichr library Rummagene kinases
Set type: gene sets mined from supplementary tables of open-access papers
Resource: https://rummagene.com/

Genes (37):
G6PC3 PRDM6 CAMK2N2 ACP4 NT5C1B H2AC25 OLFM2 ARMC6 LDHAL6B IGSF8 MYOCD TMEM169 TMEM183BP ORAI3 NT5C1B-RDH14 LDHAL6A HNRNPLL IMP4 MRFAP1L1 OPALIN MYL10 DPH7 HELB CACNA2D4 ASB16
TMEM183A KCNG4 ACTR8 MAPK1IP1L MRFAP1 CAPZA3 ZFAND4 TMEM44 MOB1B METTL18 ATP5IF1 PIGM

Set: PMC4172779-13048 2014 87 MOESM1 ESM.pdf-126-LYK5 STRADA
Study: PMC4172779
